Organism: Homo sapiens
Source: Gene Ontology annotations
Aspect: biological process
Evidence codes: IMP mutant phenotype

Genes annotated directly (1):
- SFMBT1 (Scm like with four mbt domains 1): involved in, IMP PMID:23349461

Further genes annotated to more specific terms (8):
- FGF3 (fibroblast growth factor 3)
- BMP4 (bone morphogenetic protein 4)
- SOX15 (SRY-box transcription factor 15)
- TGFB1 (transforming growth factor beta 1)
- SIRT2 (sirtuin 2)
- TWIST1 (twist family bHLH transcription factor 1)
- FGF8 (fibroblast growth factor 8)
- USP19 (ubiquitin specific peptidase 19)

GO term: negative regulation of muscle organ development
Any process that stops, prevents, or reduces the frequency, rate or extent of muscle development.
Identifier: GO:0048635
Synonyms: down regulation of muscle development; down-regulation of muscle development; downregulation of muscle development
Parent terms: is a regulation of muscle organ development; is a negative regulation of developmental process; is a negative regulation of multicellular organismal process
Regulates: negatively regulates muscle organ development
Child terms with annotated genes: negative regulation of striated muscle tissue development (8)
